Organism: Drosophila melanogaster
Source: FlyEnrichr library GO Biological Process GeneRIF
Set type: genes linked to the term through PubMed papers that mention both

Genes (11):
- cindr (CIN85 and CD2AP related)
- chb (chromosome bows)
- Cog7 (Component of oligomeric golgi complex 7)
- sds22 (sds22)
- mud (mushroom body defect)
- Moe (Moesin)
- Mer (Merlin)
- mtsh (mitoshell)
- 192347
- nesd (nessun dorma)
- hyd (hyperplastic discs)

Gene set: meiosis I cytokinesis (GO:0007110)
